Organism: Homo sapiens
Source: Enrichr library ARCHS4 Kinases Coexp
Set type: genes whose expression correlates most with the named gene across public RNA-seq samples
Resource: http://amp.pharm.mssm.edu/archs4

Genes (299):
OPALIN, ADCY7, RAPGEF5, PIK3R1, SEPTIN4, IL17RA, SEMA4D, MCL1, MINK1, CBX7, ARAP2, MTSS2, MAP1A, DDX17, CALM3, STX1B, MEF2D, CAMKK2, BLTP1, PLEKHM2, OGFRL1, SH3BP5L, DENND4B, SYN1, GIT1,
KCNA1, KIAA0513, DGKZ, RALGDS, KCNC3, PCNX1, SIRPA, GABBR1, SLC6A17, MAN2A2, SIPA1L1, VAMP1, SORL1, GAK, PER1, WNK1, MADD, GNAI2, MTURN, PREX1, LMTK2, ITPK1, NACC2, TMEM63A, CLSTN3,
ZBTB4, ARHGEF11, TSC22D4, TOM1L2, NLRP1, SBF1, ERMN, AKNA, PBXIP1, PACS2, TRANK1, EP300, SNRNP70, MLLT6, ZSWIM8, HIPK2, HCN2, NCOA1, TECPR2, KCNA2, ZER1, DOCK8, PACSIN1, PRKACA, DAAM2,
SNCB, PPP1R16B, FMNL1, TGOLN2, SMARCA2, RASGRP2, KDM6B, CIC, ARRB2, ATP1A3, WIPF1, ARHGEF2, GPRC5B, KCNJ10, TP53INP2, ATP2B2, LMTK1, DNAJC6, MYCBP2, HERC1, PRKCB, NLRC5, CLASRP, ARAP1, SV2B,
ANAPC2, WDFY3, FBRS, SKI, IL10RA, PHYHIP, USF2, RAB5B, KDM2A, FAIM2, CYTH1, PKD1, SF1, TUBB4A, ATXN7L3, PPP1R12C, ADD1, PLEKHB1, HTT, FBXO41, MAG, IDS, SSH2, FOXO4, PRKCE,
DENND11, MOBP, RAPGEF1, HECTD4, STK40, SYNE1, SLC17A7, TEF, AK5, MAPKAPK2, ARHGAP30, KCNJ9, MECP2, IQSEC3, CAMK2A, ITPKB, BAZ2A, JAK1, SLC12A6, LYN, PTPRJ, RAB11FIP4, KMT2D, VPS13D, SUN2,
TNK2, SECISBP2L, CYLD, LYNX1, LENG8, PACS1, JADE2, MAPK8IP1, DYRK1A, PHF2, PPP2R2C, CAMTA2, CHST15, WDTC1, ZNF316, ZMIZ2, PPP3R1, ACIN1, MAP3K5, DENND5A, PAQR6, DLG4, HIVEP2, RASSF5, CLSTN1,
SMCR8, GNAO1, THRA, ABCA2, FAM53B, GLUL, CHD3, SRRM2, EHBP1L1, PTK2B, TTYH2, CARNS1, MAP7D1, MARF1, KCNAB2, CPLX2, RNF19B, GAB2, BCL6, PPP6R1, PLCB2, MYO9B, RASSF2, TMOD2, SMAP2,
RASGRF1, ATG2B, DNAH1, INPP4A, CALCOCO1, DOCK2, ZNF710, SPTAN1, CRTC1, MAP3K3, GAS7, PCDHGC5, PITPNM1, GNB1, ZNF592, HPCA, DNM1, MPRIP, EFHD2, NBEAL2, LRCH4, SLC12A5, THEMIS2, XPO6, SNPH,
NCKAP1L, GNG7, UBR4, SIN3B, ARHGAP26, SLC6A7, PBX2, KIF1A, ARRDC2, FAM168A, CACNA1I, GRK2, AGAP2, TPPP, PIK3CD, NDRG2, ARHGAP4, IQSEC2, STAT6, IQSEC1, PIP5K1C, ATP8A1, DMTN, KIF5A, YPEL3,
BSN, ZZEF1, ARHGAP45, PPTC7, SYNGAP1, TLE5, SYN2, CREBBP, WBP2, IL4R, SBNO2, CDKN1B, GMIP, MAP3K10, ATP2A3, PRR12, PTGDS, FZR1, MED12, SPOCK2, PLP1, REXO1, DNAJB2, KLF13, EVI2B,
TRAPPC10, RUNDC3A, MBP, ABR, GRIN1, CNTNAP1, STAT5B, RERE, TUBGCP6, MAPK1, TPCN1, GRIN2C, SPTBN4, RAP1GAP, PPP1R9B, ARHGEF1, LGI3, ADAM22, VAMP2, PI4KA, AKAP11, SETD1B, KDM7A, NCDN

Set: SIK3 human kinase ARCHS4 coexpression
